microRNA set: PML body (GO:0016605)
Species: Rattus norvegicus
Database: miEAA, GO Annotations indirect mature

microRNAs (14):
- rno-miR-106b-5p
- rno-miR-138-5p
- rno-miR-140-5p
- rno-miR-143-3p
- rno-miR-181a-5p
- rno-miR-199a-5p
- rno-miR-200a-3p
- rno-miR-21-5p
- rno-miR-30a-5p
- rno-miR-30b-5p
- rno-miR-30c-5p
- rno-miR-34a-5p
- rno-miR-93-5p
- rno-miR-9a-5p
